Gene set: Tonsil-L2-GC DZ Noproli
Species: Homo sapiens
Database: Enrichr library Azimuth 2023
Set type: marker genes of a cell type
Resource: https://azimuth.hubmapconsortium.org/

Genes (9):
- INSL5 (insulin like 5)
- NCF1 (neutrophil cytosolic factor 1)
- CD52 (CD52 molecule)
- NEIL1 (nei like DNA glycosylase 1)
- MS4A1 (membrane spanning 4-domains A1)
- CD79B (CD79b molecule)
- CD37 (CD37 molecule)
- TCL1A (TCL1 family AKT coactivator A)
- IGHD (immunoglobulin heavy constant delta)
